# ZNF215 (zinc finger protein 215)

Organism: Homo sapiens
Source: ChEA3 tissue library, other lower GI
Content: genes co-expressed with the factor in samples of this tissue

Co-expressed genes (300):
AP000295.9, RP11-89K10.2, SRSF11, DTWD2, CTD-2561J22.2, SNRNP48, NUP62CL, ZNF670, CTD-2245F17.3, C5orf24, RP11-255H23.5, RBM41, HAUS3, MT-ATP8, ECEL1P2, CCDC39, UBE2E1, PRPF40A, OSTCP1, NDUFA5, LRRC34, ZNF253, RP13-210D15.8, APOBEC4, GMFB,
ZNF708, SPPL2A, ZNF572, CCDC178, BMS1P16, RBM25, TIGAR, SLC10A5, CCAR1, RP11-242D8.2, RP11-258C19.4, ARL5AP3, CENPK, NME5, RP11-478C6.6, FUT9, RP11-397J20.1, TMEM67, USP44, XIAP, RP11-110I1.5, THOC2, RP3-468K18.6, PHF6, KPNA3,
SMIM17, NME9, DCD, RP11-562I5.2, AC087350.1, RP11-611L7.2, ZNF726, RP11-517P14.7, TAF13, RP1-7G5.5, SSR1, DNAJC25-GNG10, SUZ12, RP11-562I5.1, TAPT1, CTD-2623N2.3, VN1R81P, UFM1, MSTN, AC069282.6, ZBTB6, TRIM60P18, RAP2B, MTATP6P26, SNX16,
CLECL1, GTPBP10, PDC, RP11-585F1.6, ZFAND4, CTD-2192J16.17, RP11-454L9.2, FAM76B, SREK1, RP11-724O16.1, ZNF443, IMPG1, SCML2P2, CYCSP34, VPS26A, ZNF285, C2orf69, AC008914.1, RP11-390G14.1, SNRPGP14, RP11-458F8.1, FGF8, FNBP1P1, BIVM, TMEM263,
HMGB1, GPR180, RP11-326C3.16, ZNF763, BNIP3P17, RP11-603J24.9, ARL13A, ZNF878, BCO2, CTD-2542C24.14, B3GLCT, PNISR, CATSPERE, ZNF112, VN1R83P, FOXD4L5, SOCS4, GYPE, OR10AE1P, GOLGA8CP, LANCL3, RP11-349G13.3, TRUB1, LRRC39, CTD-2124B8.2,
OTUD6B, GPALPP1, CTD-3105H18.4, NAA15, CLUL1, SPATA2P1, CTD-2062F14.2, THNSL1, ELOCP19, EFCAB7, PAX6, SLC68A2P, HESX1, RP11-115N12.1, LYRM7, CRIPAK, ZNF770, TRMT1L, UBE2FP3, RAD23B, GNAQ, FBXO22, UBXN4, THAP10, RPL31P52,
AC008746.5, VN1R42P, GXYLT1, SS18L1, TMEM68, EMC2, CALM2P2, C4orf46, PAIP1P1, DCAF17, HNRNPA3P12, PTGES3P2, MBLAC2, PIGA, SUMO2P19, GPR135, CUL5, DUS4L, CUZD1, METTL14, DPY19L2P4, RP11-210N13.1, UBE2K, UBXN7, PAFAH1B2,
RANP4, RP11-678L1.1, ELMOD2, RP3-382I10.7, ZNF849P, MIS12, BNIP3P39, CCNE2, BBS10, FRG1DP, RRM2B, ACTR2, CEP83, IL12B, EIF4EP1, RP11-686D22.3, LMAN1, NXT2, C2orf66, ZNF354A, FCF1P2, MTND4LP14, DCUN1D4, RWDD4, DEK,
SPCS3, THUMPD1, MZT1, AMMECR1, DGKH, CCDC66, EPM2AIP1, AC074141.3, ZNF180, AC026369.1, RP1-39G22.4, PATE2, RP11-574M7.1, MRPL42, ODR4, ARID4B, PCNP, ZNF732, AL138706.1, DDX43, YWHAZP4, POLR2KP1, OCLM, TMEM170B, RAB33B,
TVP23B, CTA-246H3.11, DMRTA1, ETAA1, STAM2, RP3-418A9.3, CNOT7, PCDHB4, RP11-1365D11.1, RP11-38C17.1, ZNF439, RP11-573M3.3, ABHD13, MTND4LP13, UFL1, SEPTIN14, LRRIQ3, RUMY4, GSTCD, RP11-814E24.3, ZNF729, RP11-175P13.3, RP11-295H24.3, ZNF197, ZRANB2,
ALG6, INTS2, ERVFRD-3, NOXRED1, IREB2, ZNF117, DIPK2A, RUMY2, OOSP1P2, PURA, FSD1L, DDX6, AC073415.2, SLC25A36, TMEM267, RBM26, RP11-410L14.1, LACC1, MIER1, ZWILCH, TLCD4-RWDD3, CD200R1, AGGF1P2, AC011290.5, NUCKS1,
FBXO45, MAGOH2P, CERT1, EBAG9, ERI2, HAT1, C18orf54, LIMS1, DSCC1, FAM199X, HNRNPH1, TRIM64B, ATG4C, U2SURP, KARS1P3, AC079753.4, ZNF449, MTND5P28, C1GALT1C1, TTC14, DCAF10, RP4-800G7.3, CDC42, MANEA, BNIP3P16
